Organism: Homo sapiens
Source: Gene Ontology annotations
Aspect: biological process
Evidence codes: IEA electronic annotation

Genes annotated directly (1):
- FOXC1 (forkhead box C1): involved in, IEA

GO term: paraxial mesoderm formation
The process that gives rise to the paraxial mesoderm. This process pertains to the initial formation of the structure from unspecified parts.
Identifier: GO:0048341
Parent terms: is a mesoderm formation; part of paraxial mesoderm morphogenesis
